Organism: Homo sapiens
Source: ChEA3 tissue library, colon
Content: genes co-expressed with the factor in samples of this tissue

Co-expressed genes (300):
MAGEA10, RP11-380I10.2, TAAR5, TBX5, TGM5, OR10T1P, LRTM3, C1orf141, OR4N3P, MAGEA4, RP11-603B24.1, BRINP2, MAGEA5P, HMX1, BSND, RP5-860F19.8, OR7E62P, GUCA1C, CYP4Z1, GRM1, RPS3AP24, C1QTNF4, PRAMEF22, RORB, WDR95P,
ADCY8, LRRC37A14P, ANKRD7, OR1M4P, PNLIP, BPIFA3, RP11-139G7.1, RP3-399J4.4, RAX2, GPR26, RP11-266L9.1, RP11-19N8.2, RP1-321E8.4, XKR5, AMY1A, TRIM60P17, AGGF1P10, TP63, APOOP1, ORC6, IGFN1, ARF4P2, OR11A1, CEACAMP10, SCRG1,
AC013474.4, PRDM14, ZYG11A, SERPINB10, ZKSCAN3, PLA2G4D, BRD7P1, RPS2P45, EML6, CTD-2267D19.7, HSP90AB7P, CGA, ZPBP2, RP11-132J14.3, TPRXL, RP11-35D5.4, RP11-484L7.1, RPS3AP35, VN2R1P, SRARP, TBC1D7, DNAJB7, DYNAP, CFAP206, GJA8,
VN1R53P, CSMD2, RP5-1000K24.2, RP11-467M13.3, SLC36A3, GNRHR2, SLC7A14, RP11-583F2.1, RP11-115A15.4, DMP1, ZNF826P, RP11-448N11.2, CYP4F8, CDH7, GLB1L3, CCL16, AC092646.2, TMEM40, ABCC9, LMOD3, SLC35E1, FGF12, C2CD3, NANOGNB, CACNG8,
C10orf67, OPHN1, ZFP42, RP13-16H11.9, CPAMD8, CFAP92, RP11-402K9.1, BTBD7P1, PRELID3BP8, ADD2, C1DP5, MDGA2, CCDC38, GOLGA8IP, FRG2, RP11-99A14.1, RP11-451G4.2, NXNL2, PCDHA4, GABRG3, AC063976.7, RNF17, CHRNB4, CASP14, AC026248.1,
C11orf98P1, SNTN, OR10T2, CACNA1A, SULT1C5P, SLC22A2, SIGLEC15, AC004076.7, GBP1P1, AC073333.1, PCDHB16, DNAH11, GLIPR1L2, RPL21P71, ARMC10, OR4A49P, RP11-483G21.3, RP11-1217F2.17, MYO15A, PLSCR5, CCDC144A, SLC24A2, TCAF2, GSTT4, ADGRD2,
ACADL, TMCO5A, CNTNAP3P5, RP11-58E21.1, ZC3H11D, OR4D11, AC008132.13, SDAD1P3, TEX35, AC013470.8, CNR2, LDHAP2, DMC1, TRIM51FP, POTEH, SPTLC3, RGSL1, RP11-274M17.1, SLC47A1, CLCN3P1, DRC8, TNFRSF9, L2HGDH, ERVW-1, SPMIP2,
KIF6, CFL1P1, AP006285.1, AP006285.2, CTD-2062F14.2, DYTN, LCMT2, PTCHD3, XXBAC-BPG13B8.11, RP11-386B13.1, SV2B, IQCF3, RP11-678L1.1, CTD-2568A17.1, ATAD3C, MGAT4C, TRIM64B, CTD-3107M8.2, NANOGP1, PRAMEF14, RP11-200A13.1, SCN3B, RP11-793I11.1, VRTN, ZNF493,
PGBD2, RPS4XP5, FBXO15, OR7D2, OR4N2, CNDP1, SLC1A6, EFCAB10, RFPL4AP3, SPATA6L, ADAM32, TM4SF19, FAM227A, SPATA31A7, RP11-805L22.2, ZNF716, HSPE1P16, RP4-635A23.3, RILPL1, TCTN1, CYP46A1, CFAP69, RP11-111G20.3, CYB5R5, RPL31P54,
SEC63P2, VWA3A, AGBL2, SLITRK5, RP11-762H8.2, ZNF534, TRAPPC3L, WHAMMP3, LIN28A, SPMAP2, NDUFA9, AL023875.1, IFNWP18, SLC36A2, CNGB1, RPS5P2, FGF13, FAM186A, ADAMTS16, AOX3P, CFAP251, PCDHGA8, PDCD6IPP2, BMPR1B, SEC14L6,
PCDHGA10, PGAM4P2, GFPT2, STMP1, SCD5, SPAG11A, RPS3AP14, MTCO3P21, CCNB2P1, TRIM60, ZNF626, RP11-294O2.1, SLC16A7, RP11-358L22.2, RP11-217O12.1, TTC7B, GPR137C, DUXA, TRPM1, SLC47A2, KIN, FBXO40, RP11-462B18.1, OR4A18P, RP11-169L17.3,
EFCAB6, OR4F4, KCNE1, ACBD7, ZNF660, DUX4L31, TOGARAM2, BEND6, RP11-386I23.1, PLEKHD1, PRND, NDE1P2, MORN3, POTEG, ANKRD20A8P, STK31, KLHL10, IDO2, RP11-536C10.13, ZNF891, RP11-606M12.1, SSX8P, CSMD3, ZNHIT3, ARL2BPP7

Transcription factor: SIM1 (SIM bHLH transcription factor 1)
